# PMC2902124__F1

Organism: Homo sapiens
Source: Harmonizome dataset PFOCR Pathway Figure Associations 2024
Set type: pathway
Association: protein-pathway associations extracted from figures in published literature
Measurement: association by literature curation

TLR signalling (Pathway Figure Optical Character Recognition, )

Genes (11):
TLR7, IRF3, TLR2, TLR4, TLR6, MYD88, TLR5, TLR9, TLR3, TRAF6, TLR8

Study: PMC2902124
Link: https://pfocr.wikipathways.org/figures/PMC2902124__F1.html
